# AT5G65130 binding targets

Organism: Arabidopsis thaliana
Source: Plant Cistrome DAP-seq (O'Malley et al. 2016)
Assay: DAP-seq on native, methylated leaf genomic DNA
Peaks: 1992
Target rule: peak summit from 1,000 bp upstream to 200 bp downstream of the gene start

Genes with a peak near their start (690):
DEAR2, AT5G31412, AT4G25386, DGR2, AT5G47030, AT3G19630, AT3G24860, AT3G10060, AT4G34480, AT3G19920, AT3G50790, ASA2, AT5G67090, AT4G38670, UBP18, CCS, AT3G48460, AT2G38330, AT1G47497, PGPS2, CPSF30, RECQ4A, NIMIN-2, AT5G24460, HAP6,
AT3G53170, AT4G14100, LBD11, AT2G34530, AT1G02370, MYB120, MORF3, AT3G09980, AT3G01430, AT1G12160, AT1G05136, AT5G63820, AT2G02061, WUS, AT1G71290, AT2G01021, AT3G13500, AT2G31018, AT2G37310, AT3G23940, AT5G06865, AT1G01940, MYB12, HVA22E, CAT5,
AT5G03660, AT5G38720, AT3G44140, CINV1, AT2G37320, TAPX, AT3G52765, AT3G60897, AT3G10680, AT3G10986, BSK9, AT1G51570, HAG1, AT3G59052, AT1G11930, AT5G05550, AT5G05240, AT1G55890, AT2G16990, AT3G55690, AT5G11770, AT2G33690, ARP6, AT5G16235, AT2G42320,
AT1G02110, UDG4, MC8, AT3G21755, PDIL5-1, AT1G51580, AT3G21781, HAC5, AT1G05860, AT5G06280, IMPA-7, LEA14, AAP8, PRA1.B1, PSB27, AT1G15825, AT2G04230, AT1G14930, AIRP2, AT3G12502, AT5G43960, AT5G62650, LPA66, ATPC2, AT4G32390,
AT2G20940, TRXF1, POM1, XXT4, AT2G34970, AT1G16430, AT2G01023, AT4G21140, UMAMIT43-psi, AT4G31010, AT2G21690, AT1G75000, AT1G07500, PP2-A1, AT1G26660, NHL3, AT1G04945, ILP1, ADS2, AT4G15890, AT2G36130, QUA1, AT2G04090, AT1G66870, AT5G61865,
AT1G33415, WRKY58, AT2G01480, AT3G20390, AT2G46915, ABCG5, AT1G77550, AT1G56180, BSK7, LHCB2.2, AT2G23390, AT1G15140, AT3G54366, TAF15b, AT3G54510, AT3G04650, AT4G11870, GIK, AT3G06470, CLPP6, AT5G61412, AT4G01400, AT3G47030, AT5G01670, AT3G03270,
AFP2, AT1G44780, AT5G47660, AT3G45770, AT1G29290, EMB2771, NP3, EMB2219, CYP709B2, TRM25, FRS2, CSD2, RPE, AT1G11220, UCC3, RBL3, AT4G07950, AT3G28330, AT3G01060, SYP61, CAK4, PTP1, CDC48C, AT1G27480, AT3G01520,
AT3G52960, AT5G40645, AT1G52342, DGK7, U60.2F, AT4G11270, AT1G03520, AT3G50270, AT1G15830, EMB3143, EPS1, AT5G27980, AT3G07120, AT2G01020, HCC2, AT4G36105, AT2G04235, PHB4, AT5G11780, AT1G77840, AT5G21050, AT3G61010, AT1G12150, AT3G03890, MAPKKK18,
AT5G11230, AT1G27135, OTP43, AT2G32600, AT1G66235, AT3G60410, SOS5, AT1G11540, AT2G43760, AT2G46900, AT5G10710, PRA1.E, AT5G02960, AT2G41120, AT2G41231, GH3.1, AT5G38820, STN8, AT1G74929, AT1G76965, ATPD, NodGS, AT3G29300, WRKY24, HVA22D,
AT1G64500, CYSB, AT3G21215, AT5G11000, AT3G48810, MEE50, AT2G24410, AT5G10700, AT2G13440, OVA5, FHIT, ATRER1C1, ORP1A, AFH14, HB26, EMB2795, AT3G03350, NFD4, AT1G27880, SECE1, PAO3, AT4G19150, AT3G03290, AT1G14225, AT5G11980,
AT3G07910, AT3G60980, CYP81D1, AT3G07115, AT3G45965, AT3G23460, AT3G05725, AT5G19025, AT1G04670, AT3G08810, NRT1.1, AT5G67170, AT3G54630, Tic20-I, AT1G64618, AT3G27416, AT1G55880, AT3G54363, TBL2, NUDT2, AT4G09649, AT4G15120, AT1G77680, AGO3, AT5G67020,
AT3G09430, SYNC3, AT4G02820, ROC3, AT1G01810, AT3G11591, AT1G11640, AT4G20080, GulLO1, AT1G14780, HKL3, PYL7, AT5G10340, AT1G04930, AT2G47960, XTH24, PFK5, AtCaN2, CYP96A5, AT4G15460, FTRA1, AT3G01705, AT5G42635, HXK2, FZL,
QWRF9, AT1G71370, AT5G62200, AUR2, AT4G38552, OFP12, NATA1, GRX480, AT1G52860, AT4G10270, ATCHX8, ATVPS33, SK5, AT1G23390, UBP7, NAC089, SQE6, AT3G15251, AT1G60505, AT5G16860, AT3G55680, AT3G15520, BMY2, CSLB01, AT3G41979,
AT4G16748, AT5G51440, CYP81F3, AT2G25890, AT1G48750, AT1G11630, PRX52, AT1G33250, GLT1, ELF7, AT4G13720, AT1G71280, RLK902, AT1G04778, AT4G15885, PHOT2, NDF5, AT5G53260, AT3G23750, ISPF, AT1G20300, AT2G41178, AT1G04445, AT2G39020, AT1G79870,
SOX, SKOR, TT5, PAD2, AT3G54360, AT3G41762, SGT1B, AT4G38140, ARIA, AT3G51330, AT3G50910, AT5G14450, AT5G04160, AT3G18535, AT2G43550, AT4G38560, MYB97, HMT-1, AT3G02740, SARA1A, AT1G27990, 2-Cys Prx B, AT2G40200, WRKY26, ENODL16,
LKP2, AT1G08280, AKINBETA1, SLK1, AT5G51920, AT4G25170, AT1G77480, PDV1, AT2G35920, MPK4, CXIP4, AT3G45880, BSK1, AT1G36150, PIRL9, MRH2, LSU3, ZWI, AT2G45161, AT3G01210, AT4G37409, HSF1, AT1G32290, NAC060, KT5,
GAD2, AT1G71180, AT3G09410, AT5G39020, AT5G17070, AT1G77880, SOL1, AT5G37130, AT3G27420, AT5G02870, AT2G25130, ATL43, AT2G36260, AMR1, AT2G41130, APG10, AT3G27680, AT1G68568, AT1G30800, AT1G15810, AT1G06880, AT4G13550, HPR3, AT3G13280, TIM9,
AT2G21130, AT1G02180, PRF3, AT5G06210, AT1G77570, MS3, DHS1, NAP7, CRR21, AT5G06750, ABCB29, AT5G20580, AT2G48080, AT2G01680, AT1G26160, AT1G01930, AT1G65240, SRS2, AT3G25210, BSK10, PSAD-2, ABCG12, AT4G38215, AT3G22070, ALKBH2,
TERT, AT2G37980, AT3G48800, AT5G27370, TOM22-V, AT2G45620, AT3G48550, AT3G06040, AT5G06755, EIF2, FH19, ORS1, HRD, AT5G67010, AT1G44770, AT3G15780, SK13, AT5G55060, ENODL17, AT3G26610, GH9B18, LHCB6, AT1G55365, SHW1, AT2G43140,
TIP2, AT1G77830, AT4G39795, UGT85A5, AT5G24570, AT1G12030, PFK2, CSI1, AT2G40760, MUR3, OSM34, AT1G19960, AT1G11850, AT3G41768, AT2G30560, AT5G55855, AT2G43540, STR16, AT5G08720, AT2G01010, AT1G56540, AT5G14440, HVA22K, PTR1, ATGRIP,
LBD4, AT3G56120, AT1G76880, EXO84B, AT1G22410, TIM23-1, MEE48, NTRA, PDC3, AT1G72530, AT1G15150, AT3G08530, AT5G49138, RAP2.9, AT1G17520, AT2G25760, AT5G47090, AT4G34265, SIP4, AT5G03030, AT5G62370, LUL4, ROS3, ATMAP4K ALPHA1, PIP1A,
AT3G61420, AT1G02190, AT3G49830, ROF1, AT3G44400, PRF5, AT2G27130, AT4G17760, ERF11, AT1G73875, AT5G58210, UGT78D2, AT1G18680, AT1G13820, MTO2, AT2G18900, AT1G34315, RSW10, AT2G21700, AT1G73550, LST8-1, AT4G38810, AT3G01920, AT3G52860, ENODL19,
OGG1, HD1, AT2G33550, BON2, CIPK18, AT1G65950, AT1G62333, AT1G19230, WOX13, AT3G05570, AT2G36770, AT5G01175, AT5G60460, WRKY35, RDUF2, AT5G07760, AT3G01860, MGT4, AT1G68500, AT1G79540, TWN2, AT1G55265, AT4G23540, AT1G63980, AT5G64320,
AT4G37895, MKK5, AT3G18250, AT3G50140, XW6, AT3G14480, AT5G48530, AT2G41225, SWI3C, AT2G20920, MIR396b, AT3G41761, AT4G36510, AMT1;3, AT3G42660, RHA3A, FBA4, TOP3A, AT3G08640, AT4G02760, AT3G10526, ABCI11, TLP7, CKB1, E2F3,
AT5G01910, AT5G38730, MTHFR2, LACS6, AT1G22890, MS5, FBX2, AT1G02410, AT5G25800, AT1G02710, NAP57, CYP81D2, AT2G20360, AT2G41760, PGL34, NTRB, EMB2730, CalS7, MED22B, LHCB2.3, AT5G01170, AT2G28600, PQL3, AT1G80750, MRPL11,
NTT, AT5G14690, CNGC18, AT1G27470, AT3G25580, AT5G66060, GSL1, AT4G22620, AT4G04925, PME38, NF-YC7, AT2G42170, AT1G01471, PEX13, DPA4, AT1G21540, AT1G75710, AT3G06142, EYE, STT3A, AT4G34310, AT1G47271, GPP1, AT1G65230, AT5G62080,
AT1G30730, AT4G01410, SAR1, AT1G73320, AT1G08270, SDH2-2, AT3G01620, AT2G22270, NG1, AT1G20290, LHCB4.1, ARLA1C, AT2G44660, AT3G01630, ABA2, AT3G09630, GAMMA-TIP, AT2G32415, CPK23, ATS, PYL13, AT1G71850, AT5G19900, AT3G03920, AT4G03610,
AT5G01881, CPK5, ABCB1, PERK14, AT3G01850, NEK3, AT2G19410, AT1G08210, AT5G38520, AT5G09560, OMR1, XIB, AT3G26130, GLIP6, AT5G50830

Family: AP2EREBP
Product: Integrase-type DNA-binding superfamily protein
GEO sample: GSM1925052
